Organism: Danio rerio
Source: Alliance of Genome Resources disease annotations
Evidence codes: IEA electronic annotation

Associated genes (1):
- kras (KRas proto-oncogene, GTPase): implicated via orthology, IEA based on KRAS (Hsa)

Disease: oculoectodermal syndrome
An ectodermal dysplasia characterized by epibulbar dermoids and aplasia cutis congenita that has material basis in somatic mosaic mutation in the KRAS gene on chromosome 12p12.1.
Identifier: DOID:0111705
Synonyms: aplasia cutis congenita-epibulbar dermoids syndrome; Aplasia Cutis Congenita with Epibulbar Dermoids; oculoectodermal syndrome, somatic; OES; Toriello-Lacassie-Droste syndrome
Parent terms: is a ectodermal dysplasia; is a dermoid cyst
